# renal glomerulus fibrosis

Organism: Mus musculus (genes given as human orthologs)
Source: Harmonizome dataset MPO Gene-Phenotype Associations
Set type: phenotype
Association: gene-phenotype associations from phenotyping studies of knockout mice
Measurement: association by various assays depending on phenotype

formation of fibrous tissue in the renal glomerulus as a result of repair or a reactive process (Mammalian Phenotype Ontology, MP_0011377)

Genes (10):
- COL4A3 (collagen type IV alpha 3 chain)
- TNFRSF13B (TNF receptor superfamily member 13B)
- REN (renin)
- NPHS1 (NPHS1 adhesion molecule, nephrin)
- RRM2B (ribonucleotide reductase regulatory TP53 inducible subunit M2B)
- MAS1 (MAS1 proto-oncogene, G protein-coupled receptor)
- PTGS2 (prostaglandin-endoperoxide synthase 2)
- CLU (clusterin)
- MAN2C1 (mannosidase alpha class 2C member 1)
- NOS3 (nitric oxide synthase 3)

Link: http://www.informatics.jax.org/searches/Phat.cgi?id=MP:0011377
